# Ep1, Blood

Organism: Homo sapiens
Source: singleCellBase
Tissue: Blood

Markers, PMID 31270458 (1):
BLVRB

Papers: Somatic mutations and cell identity linked by Genotyping of Transcriptomes
